Organism: Canis lupus familiaris
Source: Gene Ontology annotations
Aspect: biological process
Further genes annotated only to more specific terms: 1514
Evidence codes: IEA electronic annotation

Genes annotated directly: involved in, IEA (14):
- REXO2 (RNA exonuclease 2)
- RNASEH2A (ribonuclease H2 subunit A)
- TSN (translin)
- WDR74 (WD repeat domain 74)
- XRN2 (5'-3' exoribonuclease 2)
- DDX54 (DEAD-box helicase 54)
- XRN1 (5'-3' exoribonuclease 1)
- TUT1 (terminal uridylyl transferase 1, U6 snRNA-specific)
- TOE1 (target of EGR1, exonuclease)
- NCBP1 (nuclear cap binding protein subunit 1)
- LSM8 (LSM8 homolog, U6 small nuclear RNA associated)
- MTPAP (mitochondrial poly(A) polymerase)
- LSM1 (LSM1 homolog, mRNA degradation associated)
- TENT2 (terminal nucleotidyltransferase 2)

GO term: RNA metabolic process
The cellular chemical reactions and pathways involving RNA, ribonucleic acid, one of the two main type of nucleic acid, consisting of a long, unbranched macromolecule formed from ribonucleotides joined in 3',5'-phosphodiester linkage.
Identifier: GO:0016070
Synonyms: RNA metabolism
Parent terms: is a nucleic acid metabolic process
Child terms with annotated genes: RNA exon ligation (2); mitochondrial RNA metabolic process (45); tRNA metabolic process (183); RNA catabolic process (145); RNA modification (146); miRNA metabolic process (9); mRNA metabolic process (553); rRNA metabolic process (220); snRNA metabolic process (55); sno(s)RNA metabolic process (14); RNA biosynthetic process (1385); RNA repair (1); antisense RNA metabolic process (1); RNA decapping (16)
